Organism: Caenorhabditis elegans
Source: WormEnrichr library RNAi Phenotypes WormBase 2018
Set type: genes associated with a phenotype

Genes (17):
- ceh-38 (Homeobox protein ceh-38;One cut domain family member)
- dve-1 (Homeobox protein dve-1)
- dyn-1 (Dynamin)
- egl-18 (Putative transcription factor egl-18)
- elt-2 (Transcription factor elt-2)
- gei-17 (E3 SUMO-protein ligase gei-17)
- hsf-1 (Heat shock transcription factor hsf-1)
- mkk-4 (MAP kinase kinase mkk-4)
- nsy-1 (Mitogen-activated protein kinase kinase kinase nsy-1;mitogen-activated protein kinase kinase kinase)
- pqn-96 (Prion-like-(Q/N-rich) domain-bearing protein 96)
- rab-5 (small monomeric GTPase)
- sek-1 (Dual specificity mitogen-activated protein kinase kinase sek-1)
- set-16 (PHD-type domain-containing protein)
- srd-42 (Serpentine Receptor, class D (Delta))
- sta-2 (Signal transducer and activator of transcription b)
- tlf-1 (TATA box-binding protein-like 1)
- zip-2 (Transcription factor zip-2)

Gene list: pathogen induced gene expression variant WBPhenotype:0001857
